# PGAM1

Organism: Homo sapiens
Source: miEAA, miRTarBase mature

microRNAs (78):
- hsa-miR-4302
- hsa-miR-4756-5p
- hsa-miR-4441
- hsa-miR-6779-5p
- hsa-miR-3944-5p
- hsa-miR-92b-3p
- hsa-miR-6772-3p
- hsa-miR-6875-5p
- hsa-miR-4667-5p
- hsa-miR-6780a-5p
- hsa-miR-486-3p
- hsa-miR-181d-5p
- hsa-miR-3184-5p
- hsa-miR-6804-5p
- hsa-miR-4763-3p
- hsa-miR-144-3p
- hsa-miR-6754-5p
- hsa-miR-4739
- hsa-miR-3191-3p
- hsa-miR-483-5p
- hsa-miR-6742-3p
- hsa-miR-6778-5p
- hsa-miR-6810-5p
- hsa-miR-1343-3p
- hsa-miR-3689a-3p
- hsa-miR-17-5p
- hsa-miR-4268
- hsa-miR-3144-5p
- hsa-miR-3665
- hsa-miR-30b-3p
- hsa-miR-6721-5p
- hsa-miR-6883-5p
- hsa-miR-3689c
- hsa-miR-193b-3p
- hsa-miR-96-5p
- hsa-miR-93-5p
- hsa-miR-2467-3p
- hsa-miR-423-5p
- hsa-miR-4697-3p
- hsa-miR-6852-5p
- hsa-miR-186-5p
- hsa-miR-3126-5p
- hsa-miR-7106-5p
- hsa-miR-149-3p
- hsa-miR-4645-3p
- hsa-miR-1321
- hsa-miR-4728-5p
- hsa-miR-143-5p
- hsa-miR-4700-5p
- hsa-miR-4688
- hsa-miR-324-5p
- hsa-miR-1273h-5p
- hsa-miR-4270
- hsa-miR-657
- hsa-miR-4652-5p
- hsa-miR-6733-3p
- hsa-miR-589-5p
- hsa-miR-7845-5p
- hsa-miR-1233-5p
- hsa-miR-6743-5p
- hsa-miR-7112-5p
- hsa-miR-3907
- hsa-miR-331-3p
- hsa-miR-6783-3p
- hsa-miR-3689b-3p
- hsa-miR-6799-5p
- hsa-miR-196a-5p
- hsa-miR-1207-5p
- hsa-miR-615-3p
- hsa-miR-6873-5p
- hsa-miR-6785-5p
- hsa-miR-4448
- hsa-miR-484
- hsa-miR-4504
- hsa-miR-542-3p
- hsa-miR-6801-5p
- hsa-miR-939-3p
- hsa-miR-8089
